Organism: Mus musculus
Source: TFLink, small-scale evidence

Targets (2):
- Gata4 (GATA binding protein 4): inferred by curator [TRRUST]; PMID 29087512, 25487574
- Gjd3 (gap junction protein, delta 3): inferred by curator [TRRUST]; PMID 29087512, 25487574

Transcription factor: Msc (musculin)
